microRNA set: ribonucleoprotein complex biogenesis
Species: Homo sapiens
Database: miEAA, miRPathDB GO Biological process mature

microRNAs (25):
hsa-let-7b-5p hsa-miR-100-5p hsa-miR-148a-3p hsa-miR-149-5p hsa-miR-155-5p hsa-miR-16-5p hsa-miR-186-5p hsa-miR-18a-3p hsa-miR-193b-3p hsa-miR-222-3p hsa-miR-23b-3p hsa-miR-296-3p hsa-miR-29a-3p hsa-miR-29c-3p hsa-miR-30a-5p hsa-miR-425-5p hsa-miR-4720-3p hsa-miR-4804-3p hsa-miR-484 hsa-miR-615-3p hsa-miR-652-3p hsa-miR-744-5p hsa-miR-92a-3p hsa-miR-935 hsa-miR-99a-5p
